Gene set: METABOLICALLY UNHEALTHY IN NORMAL WEIGHT
Species: Homo sapiens
Database: Enrichr library GWAS Catalog 2025
Set type: genes mapped to variants associated with a trait
Resource: https://www.ebi.ac.uk/gwas

Genes (9):
- NT5C2 (5'-nucleotidase, cytosolic II)
- APOC1 (apolipoprotein C1)
- APOA5 (apolipoprotein A5)
- CETP (cholesteryl ester transfer protein)
- CDKAL1 (CDKAL1 threonylcarbamoyladenosine tRNA methylthiotransferase)
- GCKR (glucokinase regulator)
- CDKN2B (cyclin dependent kinase inhibitor 2B)
- ABCB11 (ATP binding cassette subfamily B member 11)
- LPL (lipoprotein lipase)
